# positive regulation of axon extension

Organism: Rattus norvegicus
Source: Gene Ontology annotations
Aspect: biological process
Evidence codes: IBA biological aspect of ancestor; IDA direct assay; IEA electronic annotation; IMP mutant phenotype; ISO sequence orthology; ISS sequence or structural similarity

Any process that activates or increases the frequency, rate or extent of axon extension.

Genes annotated directly (34):
- Limk1 (LIM domain kinase 1): acts upstream of or within, ISO | involved in, ISS
- Fxn (frataxin): involved in, IMP PMID:18809400
- Sema7a (semaphorin 7A (John Milton Hagen blood group)): acts upstream of or within, ISO | involved in, IEA; ISO
- Shtn1 (shootin 1): involved in, IDA PMID:18519736; IDA PMID:23453953
- Smurf1 (SMAD specific E3 ubiquitin protein ligase 1): involved in, IMP PMID:23226367
- Eif4g2 (eukaryotic translation initiation factor 4, gamma 2): involved in, IMP PMID:23616526
- Lrp1 (LDL receptor related protein 1): involved in, IMP PMID:21040802
- Ndel1 (nudE neurodevelopment protein 1-like 1): involved in, IMP PMID:17202468
- Zfyve27 (zinc finger FYVE-type containing 27): involved in, ISS; IBA; ISO
- Anapc2 (anaphase promoting complex subunit 2): involved in, IMP PMID:19167333
- Ep300 (EP300 lysine acetyltransferase): involved in, IMP PMID:19339625
- Adnp (activity-dependent neuroprotector homeobox): involved in, IDA PMID:19047645
- Apoe (apolipoprotein E): involved in, IDA PMID:21040802
- Adcy10 (adenylate cyclase 10): involved in, IMP PMID:22649251
- Cyfip1 (cytoplasmic FMR1 interacting protein 1): involved in, IMP PMID:16260607
- Dbn1 (drebrin 1): involved in, IMP PMID:19222710
- Eif2b2 (eukaryotic translation initiation factor 2B subunit beta): involved in, IMP PMID:23616526
- Islr (immunoglobulin superfamily containing leucine-rich repeat): involved in, IBA
- Ilk (integrin-linked kinase): involved in, IMP PMID:17490631
- Rpl4 (ribosomal protein L4): involved in, IMP PMID:10964612
- Map1b (microtubule-associated protein 1B): involved in, IMP PMID:8838670
- Myo5b (myosin Vb): involved in, IMP PMID:23770993
- Ntn1 (netrin 1): acts upstream of or within, ISO | involved in, IDA PMID:23453953; IEA
- Trpc5 (transient receptor potential cation channel, subfamily C, member 5): involved in, IMP PMID:21984481
- Ctnnd2 (catenin delta 2): involved in, IMP PMID:32554807
- Pou4f2 (POU class 4 homeobox 2): involved in, ISS; IEA; ISO
- Pafah1b1 (platelet-activating factor acetylhydrolase 1b, regulatory subunit 1): involved in, IMP PMID:17202468; IMP PMID:17522326
- Pak1 (p21 (RAC1) activated kinase 1): involved in, IMP PMID:23453953
- Map3k13 (mitogen-activated protein kinase kinase kinase 13): involved in, IEA; ISO
- Islr2 (immunoglobulin superfamily containing leucine-rich repeat 2): involved in, IBA; ISO
- L1cam (L1 cell adhesion molecule): involved in, IMP PMID:18519736
- Gdi1 (GDP dissociation inhibitor 1): involved in, IMP PMID:9620768
- Disc1 (DISC1 scaffold protein): involved in, IMP PMID:17202468
- Arhgap32 (Rho GTPase activating protein 32): involved in, IMP PMID:23226367

Genes annotated directly: involved in, ISO (4):
- Macf1 (microtubule-actin crosslinking factor 1)
- Golga4 (golgin A4)
- Twf2 (twinfilin actin-binding protein 2)
- Trpv2 (transient receptor potential cation channel, subfamily V, member 2)

Genes annotated directly: acts upstream of or within, ISO (6):
- Cdh4 (cadherin 4)
- Srf (serum response factor)
- Fn1 (fibronectin 1)
- Ngf (nerve growth factor)
- Tnfrsf12a (TNF receptor superfamily member 12A)
- Gsk3b (glycogen synthase kinase 3 beta)

Genes annotated directly: involved in, ISS; ISO (5):
- Cdh2 (cadherin 2)
- Mapt (microtubule-associated protein tau)
- Vim (vimentin)
- Jup (junction plakoglobin)
- Rufy3 (RUN and FYVE domain containing 3)

Further genes annotated to more specific terms (8):
Nrp1 Ntrk3 Dscam Sema5a Bmpr2 Megf8 Vegfa Cxcl12

Identifier: GO:0045773
Synonyms: up regulation of axon extension; up-regulation of axon extension; upregulation of axon extension
Parent terms: is a positive regulation of cell growth; is a regulation of axon extension; is a positive regulation of developmental growth; is a positive regulation of axonogenesis
Regulates: positively regulates axon extension
Child terms with annotated genes: positive regulation of axon extension involved in regeneration (2); positive regulation of axon extension involved in axon guidance (7)
